# mammary gland development

Organism: Homo sapiens
Source: Harmonizome dataset GO Biological Process Annotations 2015
Set type: biological process

The process whose specific outcome is the progression of the mammary gland over time, from its formation to the mature structure. The mammary gland is a large compound sebaceous gland that in female mammals is modified to secrete milk. Its development starts with the formation of the mammary line and ends as the mature gland cycles between nursing and weaning stages. (Gene Ontology, GO_0030879)

Genes (22):
- ARHGAP5 (Rho GTPase activating protein 5)
- B4GALT1 (beta-1,4-galactosyltransferase 1)
- BCL2L11 (BCL2 like 11)
- CAV1 (caveolin 1)
- CRIPTO (cripto, EGF-CFC family member)
- GLI2 (GLI family zinc finger 2)
- HOXA9 (homeobox A9)
- HOXB9 (homeobox B9)
- HOXD9 (homeobox D9)
- IGF1 (insulin like growth factor 1)
- IGF1R (insulin like growth factor 1 receptor)
- IRS1 (insulin receptor substrate 1)
- IRS2 (insulin receptor substrate 2)
- ITGA2 (integrin subunit alpha 2)
- LEF1 (lymphoid enhancer binding factor 1)
- NOTCH4 (notch receptor 4)
- NRG1 (neuregulin 1)
- PYGO2 (pygopus family PHD finger 2)
- SOX9 (SRY-box transcription factor 9)
- TBX3 (T-box transcription factor 3)
- TGFB3 (transforming growth factor beta 3)
- WNT3A (Wnt family member 3A)

Link: http://amigo.geneontology.org/amigo/term/GO:0030879
